Organism: Homo sapiens
Source: Harmonizome dataset TargetScan Predicted Conserved microRNA Targets
Set type: microRNA
Association: target gene-microRNA associations predicted using conserved miRNA seed sequences
Measurement: association by computational motif search

Genes (127):
WFIKKN2, CCDC18, MRPS18C, NWD2, ANGPTL6, RNMT, NDC1, F13A1, SGPP1, DHX15, IL13RA1, LARP1B, SPATA6, RAB8A, SAR1B, BCL2L14, ARL8A, NR3C1, NFATC3, MN1, SRSF6, L3MBTL3, CUL2, GPATCH8, ADNP2,
MEAF6, TBL1X, HTR2C, RNF8, RIMS4, CUL3, IRF2, ABAT, TM9SF3, OSR2, MDM2, SPAG9, ZBTB46, LYZ, CREB5, TUB, CASZ1, KLF6, DTD2, TMEM130, RPS6KB1, PPP2R2A, AP2B1, PPM1A, PEA15,
ADGRL1, LHFPL3, HPCAL4, CHML, TMEM33, RCC2, PAN3, SYNPO, LONRF2, FMOD, TRAF7, SMURF1, CSRNP2, NUDT10, FAM124B, SLC30A8, KLF12, ATP8A1, UBN2, RAB11FIP2, RAD23B, RBFOX2, PDE12, UBXN7, CDH6,
TPMT, HOXA4, TMEM260, DICER1, SDC3, UBE2D3, GTF3C2, PPP1CB, CAB39, USP47, NFIB, PAFAH1B2, HNRNPU, OXSR1, PBX2, ZZZ3, USP31, PHF14, MOCS1, HIC2, ELAPOR1, TBC1D9B, FZD1, NOL4L, ALDH1A2,
ZNF618, ZNF507, KIF3B, SPRY3, RIMKLA, RC3H1, MID2, COPS2, FOXP2, INKA2, IL6R, ELAVL2, MBNL3, RUNX1T1, B4GALT5, HIPK2, CPEB3, BTBD9, ZBTB39, TET2, CLYBL, PTPN11, ANO5, STRN, TENM4,
GFRA1, RNF169

Gene list: hsa-miR-556-5p
Link: http://www.targetscan.org/cgi-bin/targetscan/vert_70/targetscan.cgi?mirg=hsa-miR-556-5p
